Organism: Homo sapiens
Source: ChEA3 tissue library, fibroblast
Content: genes co-expressed with the factor in samples of this tissue

Co-expressed genes (300):
MXD4, ZNF358, SOX12, JUND, RAB11B, CCDC8, NDFIP1, CCDC92, BGN, SORBS3, SYCE1L, PPIC, RNF187, CLIP3, FAM229A, PCSK2, COL5A1, MAPK7, RSPH9, GLIPR2, JDP2, SIPA1L2, RARA, CEBPD, VEGFB,
LMCD1, DVL3, NFATC1, TMEM98, ZFPM1, CABP7, FAM234A, IDH2, NUPR1, C8orf82, RNPEPL1, RP3-445O10.1, BMP1, RPL31P12, RP11-341N2.5, SLC25A23, CES4A, PDE4A, SPARC, PPATP1, FGD1, RPL28, ANTXR1, C1QTNF6, UNC5B,
FMOD, SLC25A6, TLE5, OTUD5, ADAMTS10, PNRC1, RP11-90H3.1, NELFA, SMG6, ZCCHC24, SERPING1, BRD4, MAMDC4, IQSEC1, NDN, ARID4A, ACOX3, RGS16, PTGFRN, MGMT, THY1, FTH1, SSC5D, COL1A1, MFAP2,
NPRL3, NATD1, ZBTB7A, AGBL5, KDM6B, CCS, HPS1, INSL4, TTYH3, VGLL4, RP11-179A10.2, SETD1B, AKT1S1, CMTM3, SERF2, TUSC1, CTDSP2, CYB5R3, C1R, WDTC1, PIK3R2, PCDHGB7, POLL, ZNF777, NUDT17,
SH3PXD2B, NUMBL, MFAP4, CFD, MRAS, PRDM7, OLFML2B, CDC42EP1, TNFSF12, COL3A1, SULF2, RP11-324H7.1, ZNF598, FBXO25, TGFB1, AEBP1, GLIS2, IGFBP7, NFIX, POLDIP3, IER5L, RPL34P31, PLEKHA4, ERG28, RP11-1016B18.1,
UPF3AP2, NMT1, FBXO17, PPDPF, ZER1, EFS, WASF2, PTK7, MFAP3L, TSPAN9, MEF2D, CFAP410, CUEDC1, PODNL1, AGAP2, FNDC1, PLAC9, ADM2, CXCL14, TSPAN18, BAHCC1, NFIC, RP11-959I15.1, NCOR2, ACAP3,
HSPB1, GPX7, ELMOD1, FBXO16, ZNF428, PLD3, TSKU, JSRP1, RP1-153P14.3, ULK1, MXI1, ZNF503, MSRB2, ZNF865, BHLHE41, SAMD14, BOC, BLOC1S1, THRA, ATN1, C11orf96, JUNB, MXRA5, RAB4A, TNFRSF14,
ZNF791, LIMD2, PCDHA5, CTIF, FAM43A, ZNF592, CMIP, PPP2R5D, DAAM2, SH3PXD2A, CDK4, DLGAP4, MARK4, CD40, NLGN2, AP000568.2, RXRA, VASH1, SKI, CPXM1, MN1, LOXL1, SIL1, PKNOX2, NPEPL1,
ADGRA2, CTDNEP1, HEBP2, TSPAN2, RP11-484L7.1, PREB, VASP, CTSO, SSBP3, CIMAP1B, RALGDS, GGACT, TOB2, IGHV3-33, PARVA, KIF26B, KCTD15, RPL10P5, TECPR1, KCTD11, MYL9, PCGF2, MGRN1, ZNF853, RP11-734E19.1,
GPR153, C1QTNF12, VSIR, PNMA8B, WIZ, LMO4, EVL, IGF2, GYPC, CCDC149, CPQ, PIP5K1C, SECTM1, ARHGEF40, ISYNA1, FOXP4, UBALD1, TAMALIN, HPCA, LRP3, PNRC2P1, RNF24, FBXL7, KDELR1, PCDHGC3,
PDGFRB, ANGPTL2, PRR12, MEGF8, DNAJC15, ANAPC16, PTPRA, SLC1A4, LDB1, LZTS1, TADA3, SELENON, TRIM8, GAS1, SMDT1, RIN3, TGFB3, RPEL1, CEP68, MIMS2, TOM1, NENF, URM1, IL3RA, ZNF469,
PSMF1, POLR2J, P2RY11, LIAT1, CDKN1C, SEZ6L2, SERPINH1, SEPTIN5, DNASE2, FBRS, LTBP3, RERE, TRPM1, CTDSP1, USF2, PLBD2, BCL3, USP11, PTPRU, FSCN3, PLXND1, PDZRN3, BCL9L, CHRAC1, CNN1

Transcription factor: ZNF362 (zinc finger protein 362)
